Gene set: Barium
Species: Homo sapiens
Database: Harmonizome dataset CTD Gene-Chemical Interactions
Link: http://ctdbase.org/detail.go?type=chem&acc=D001464
Set type: chemical
Association: gene-chemical associations by manual literature curation
Measurement: association by literature curation

Genes (59):
- ADRA1A (adrenoceptor alpha 1A)
- CACNA1A (calcium voltage-gated channel subunit alpha1 A)
- CACNA1B (calcium voltage-gated channel subunit alpha1 B)
- CACNA1C (calcium voltage-gated channel subunit alpha1 C)
- CACNA1D (calcium voltage-gated channel subunit alpha1 D)
- CACNA1E (calcium voltage-gated channel subunit alpha1 E)
- CACNA1F (calcium voltage-gated channel subunit alpha1 F)
- CACNA1G (calcium voltage-gated channel subunit alpha1 G)
- CACNA2D1 (calcium voltage-gated channel auxiliary subunit alpha2delta 1)
- CACNB3 (calcium voltage-gated channel auxiliary subunit beta 3)
- CACNB4 (calcium voltage-gated channel auxiliary subunit beta 4)
- CACNG2 (calcium voltage-gated channel auxiliary subunit gamma 2)
- CACNG3 (calcium voltage-gated channel auxiliary subunit gamma 3)
- CHRNA2 (cholinergic receptor nicotinic alpha 2 subunit)
- CHRNA4 (cholinergic receptor nicotinic alpha 4 subunit)
- CHRNB2 (cholinergic receptor nicotinic beta 2 subunit)
- CHRNB4 (cholinergic receptor nicotinic beta 4 subunit)
- DRD2 (dopamine receptor D2)
- F2 (coagulation factor II, thrombin)
- F2RL1 (F2R like trypsin receptor 1)
- FXYD2 (FXYD domain containing ion transport regulator 2)
- GNB1 (G protein subunit beta 1)
- GNB2 (G protein subunit beta 2)
- GNB3 (G protein subunit beta 3)
- GNB4 (G protein subunit beta 4)
- GNB5 (G protein subunit beta 5)
- GNG2 (G protein subunit gamma 2)
- GNG3 (G protein subunit gamma 3)
- GNGT1 (G protein subunit gamma transducin 1)
- KCNA10 (potassium voltage-gated channel subfamily A member 10)
- KCNE1 (potassium voltage-gated channel subfamily E regulatory subunit 1)
- KCNH1 (potassium voltage-gated channel subfamily H member 1)
- KCNH3 (potassium voltage-gated channel subfamily H member 3)
- KCNJ10 (potassium inwardly rectifying channel subfamily J member 10)
- KCNJ12 (potassium inwardly rectifying channel subfamily J member 12)
- KCNJ14 (potassium inwardly rectifying channel subfamily J member 14)
- KCNJ15 (potassium inwardly rectifying channel subfamily J member 15)
- KCNJ2 (potassium inwardly rectifying channel subfamily J member 2)
- KCNJ4 (potassium inwardly rectifying channel subfamily J member 4)
- KCNK1 (potassium two pore domain channel subfamily K member 1)
- KCNK18 (potassium two pore domain channel subfamily K member 18)
- KCNK9 (potassium two pore domain channel subfamily K member 9)
- KCNQ1 (potassium voltage-gated channel subfamily Q member 1)
- NPR3 (natriuretic peptide receptor 3)
- P2RX7 (purinergic receptor P2X 7)
- PLCB1 (phospholipase C beta 1)
- SGK1 (serum/glucocorticoid regulated kinase 1)
- SGK2 (serum/glucocorticoid regulated kinase 2)
- SGK3 (serum/glucocorticoid regulated kinase family member 3)
- SLC12A4 (solute carrier family 12 member 4)
- SLC12A7 (solute carrier family 12 member 7)
- SLC22A12 (solute carrier family 22 member 12)
- SLC8A1 (solute carrier family 8 member A1)
- TRPC3 (transient receptor potential cation channel subfamily C member 3)
- TRPC4 (transient receptor potential cation channel subfamily C member 4)
- TRPC6 (transient receptor potential cation channel subfamily C member 6)
- TRPM6 (transient receptor potential cation channel subfamily M member 6)
- TRPV6 (transient receptor potential cation channel subfamily V member 6)
- UROD (uroporphyrinogen decarboxylase)
